Organism: Bos taurus
Source: Gene Ontology annotations
Aspect: biological process
Evidence codes: IEA electronic annotation; ISS sequence or structural similarity

Genes annotated directly (1):
- DNA2 (DNA replication helicase/nuclease 2): involved in, IEA; ISS

Further genes annotated to more specific terms (1):
LIG1

GO term: DNA replication, Okazaki fragment processing
The DNA metabolic process, occurring during lagging strand synthesis, by which RNA primers are removed from Okazaki fragments, the resulting gaps filled by DNA polymerization, and the ends ligated to form a continuous strand.
Identifier: GO:0033567
Parent terms: is a DNA metabolic process; part of lagging strand elongation
Child terms with annotated genes: Okazaki fragment processing involved in mitotic DNA replication (1)
